Organism: Homo sapiens
Source: Enrichr library Virus-Host PPI P-HIPSTer 2020
Set type: human proteins that interact, or are predicted to interact, with a virus or viral protein
Resource: http://phipster.org/

Genes (13):
- APP (amyloid beta precursor protein)
- TP53 (tumor protein p53)
- CUL3 (cullin 3)
- GRB2 (growth factor receptor bound protein 2)
- CAND1 (cullin associated and neddylation dissociated 1)
- NPM1 (nucleophosmin 1)
- UBC (ubiquitin C)
- YWHAZ (tyrosine 3-monooxygenase/tryptophan 5-monooxygenase activation protein zeta)
- CUL1 (cullin 1)
- CDK2 (cyclin dependent kinase 2)
- SKP1 (S-phase kinase associated protein 1)
- SUMO2 (small ubiquitin like modifier 2)
- YWHAG (tyrosine 3-monooxygenase/tryptophan 5-monooxygenase activation protein gamma)

Set: Human rhinovirus A88 3D (polymerase)
